Disease: Refsum disease
Species: Mus musculus
Database: Alliance of Genome Resources disease annotations
Description: A lipid metabolic disorder that is characterized by a tetrad of clinical abnormalities: retinitis pigmentosa, peripheral neuropathy, cerebellar ataxia, and accumulation of an unusual branched-chain fatty acid, phytanic acid, in blood and tissues.
Identifier: DOID:10582
Synonyms: Adult Refsum Disease; Classic Refsum Disease; Hemeralopia Heredoataxia Polyneuritiformis; Hereditary Motor And Sensory Neuropathy Iv; Hereditary Motor and Sensory Neuropathy Type IV; Heredopathia Atactica Polyneuritiformis
Parent terms: is a motor peripheral neuropathy; is a lipid metabolism disorder; is a Metabolic Brain Diseases, Inborn; is a peroxisomal disease
Child terms with annotated genes: peroxisome biogenesis disorder 9B (1); Charcot-Marie-Tooth disease type 4D (1)
Evidence codes: IEA electronic annotation; TAS traceable author statement

Associated genes (1):
- Phyh (phytanoyl-CoA hydroxylase): implicated, TAS (Phyh<tm1Safe>) PMID:19004801 | implicated via orthology, IEA based on PHYH (Hsa)

Further genes annotated to more specific terms (2):
Ndrg1 Pex7
